Organism: Homo sapiens
Source: DISEASES (Jensen lab), experiments channel; confidence from 1 to 5

Genes annotated directly: confidence 1, TIGA (23):
CDK14, CLDN17, GMFG, GRIK1, HLA-A, HLA-B, IFNL1, IFNL2, IFNL3, LRFN1, MICB, NCCRP1, PAK4, PARVB, PNPLA3, PNPLA5, SAMD4B, SAMM50, STAT1, STAT4, SULT4A1, SYCN, TLL1

Genes annotated directly: confidence 2, TIGA (14):
- PGD (phosphogluconate dehydrogenase)
- HLA-DQA1 (major histocompatibility complex, class II, DQ alpha 1)
- TRIM15 (tripartite motif containing 15)
- TRIM10 (tripartite motif containing 10)
- KIF1B (kinesin family member 1B)
- RNF39 (ring finger protein 39)
- TRIM31 (tripartite motif containing 31)
- TRIM26 (tripartite motif containing 26)
- TRIM40 (tripartite motif containing 40)
- POLR1H (RNA polymerase I subunit H)
- HLA-DQB2 (major histocompatibility complex, class II, DQ beta 2)
- HLA-DRB1 (major histocompatibility complex, class II, DR beta 1)
- HLA-DQA2 (major histocompatibility complex, class II, DQ alpha 2)
- PPP1R11 (protein phosphatase 1 regulatory inhibitor subunit 11)

Term: hepatocellular carcinoma
A liver carcinoma that has material basis in undifferentiated hepatocytes and located in the liver.
Identifier: DOID:684
Synonyms: adult liver cancer; adult liver cancers; HCC; hepatocellular cancer; hepatocellular cancers; hepatocellular carcinomas
Parent terms: is a adenocarcinoma; is a liver carcinoma
